Organism: Homo sapiens
Source: miEAA, GO Annotations indirect mature

microRNAs (2):
hsa-miR-128-3p, hsa-miR-148b-3p

microRNA set: negative regulation of eosinophil migration (GO:2000417)
